Organism: Danio rerio
Source: FishEnrichr library GO Biological Process GeneRIF Predicted zscore
Set type: genes predicted for the term from their co-expression with genes already linked to it

Genes (89):
- actl6a (actin like 6A)
- ajuba (ajuba LIM protein)
- akap12b (A-kinase anchoring protein 12b)
- akt2 (AKT serine/threonine kinase 2)
- apela (apelin receptor early endogenous ligand)
- arf1 (ARF GTPase 1)
- aspm (assembly factor for spindle microtubules)
- atp2b1a (ATPase plasma membrane Ca2+ transporting 1a)
- axin1 (axin 1)
- bptf (bromodomain PHD finger transcription factor)
- cad (carbamoyl-phosphate synthetase 2, aspartate transcarbamylase, and dihydroorotase)
- carm1 (coactivator associated arginine methyltransferase 1)
- ccnd1 (cyclin D1)
- ccne1 (cyclin E1)
- cdc25b (cell division cycle 25B)
- cdk2 (cyclin dependent kinase 2)
- cdt1 (chromatin licensing and DNA replication factor 1)
- celf1 (cugbp, Elav-like family member 1)
- cemip2 (cell migration inducing hyaluronidase 2)
- chd7 (chromodomain helicase DNA binding protein 7)
- chd8 (chromodomain helicase DNA binding protein 8)
- ctbp1 (C-terminal binding protein 1)
- ctcf (CCCTC-binding factor (zinc finger protein))
- ctnnb2 (catenin, beta 2)
- dag1 (dystroglycan 1)
- ddx39ab (DExD-box helicase 39Ab)
- ddx46 (DEAD-box helicase 46)
- dkc1 (dyskerin pseudouridine synthase 1)
- dld (deltaD)
- dlx4b (distal-less homeobox 4b)
- dtl (denticleless E3 ubiquitin protein ligase adapter)
- dvl2 (dishevelled segment polarity protein 2)
- ebf2 (EBF transcription factor 2)
- elavl1a (ELAV like RNA binding protein 1a)
- esco2 (establishment of sister chromatid cohesion N-acetyltransferase 2)
- etv4 (ETS variant transcription factor 4)
- ezh2 (enhancer of zeste 2 polycomb repressive complex 2 subunit)
- fbl (fibrillarin rRNA 2'-O-methyltransferase)
- fgfr1a (fibroblast growth factor receptor 1a)
- foxh1 (forkhead box H1)
- gli2b (GLI family zinc finger 2b)
- gpc4 (glypican 4)
- gspt1l (G1 to S phase transition 1, like)
- hcfc1a (host cell factor C1a)
- id1 (inhibitor of DNA binding 1, HLH protein)
- igf2bp1 (insulin like growth factor 2 mRNA binding protein 1)
- irf6 (interferon regulatory factor 6)
- kat6a (lysine acetyltransferase 6A)
- lama1 (laminin subunit alpha 1)
- lamb1a (laminin subunit beta 1a)
- ncapd2 (non-SMC condensin I complex, subunit D2)
- ncaph (non-SMC condensin I complex, subunit H)
- nipblb (NIPBL cohesin loading factor b)
- nolc1 (nucleolar and coiled-body phosphoprotein 1)
- nucleolin (nucleolin multifunctional protein)
- pard6gb (par-6 family cell polarity regulator gamma b)
- pbx4 (pre-B-cell leukemia transcription factor 4)
- pcna (proliferating cell nuclear antigen)
- pias4a (protein inhibitor of activated STAT, 4a)
- plxnb2a.1 (plexin b2a, tandem duplicate 1)
- pou5f3 (POU domain, class 5, transcription factor 3)
- prim1 (DNA primase subunit 1)
- prpf8 (pre-mRNA processing factor 8)
- rac1a (Rac family small GTPase 1a)
- rad21a (RAD21 cohesin complex component a)
- rarab (retinoic acid receptor, alpha b)
- ror2 (receptor tyrosine kinase-like orphan receptor 2)
- ryk (receptor like tyrosine kinase)
- sae1 (SUMO1 activating enzyme subunit 1)
- sall4 (spalt-like transcription factor 4)
- scrib (scribble planar cell polarity protein)
- smad5 (SMAD family member 5)
- smarca4a (SWI/SNF related BAF chromatin remodeling complex subunit ATPase 4a)
- smarcc1a (SWI/SNF related BAF chromatin remodeling complex subunit C1a)
- smo (smoothened, frizzled class receptor)
- snai1a (snail family zinc finger 1a)
- snu13b (SNU13 homolog, small nuclear ribonucleoprotein b (U4/U6.U5))
- sox11b (SRY-box transcription factor 11b)
- sox19a (SRY-box transcription factor 19a)
- sppl3 (signal peptide peptidase 3)
- ssrp1a (structure specific recognition protein 1a)
- tp53 (tumor protein p53)
- ttk (ttk protein kinase)
- uhrf1 (ubiquitin-like with PHD and ring finger domains 1)
- utp25 (UTP25 small subunit processor component)
- vangl2 (VANGL planar cell polarity protein 2)
- wls (Wnt ligand secretion mediator)
- yap1 (Yes1 associated transcriptional regulator)
- ybx1 (Y box binding protein 1)

Gene list: histone acetylation (GO:0016573)
